KRT1
Homo sapiens, Harmonizome dataset Pathway Commons Protein-Protein Interactions

keratin 1, type II. The protein encoded by this gene is a member of the keratin gene family. The type II cytokeratins consist of basic or neutral proteins which are arranged in pairs of heterotypic keratin chains coexpressed during differentiation of simple and stratified epithelial tissues. This type II cytokeratin is specifically expressed in the spinous and granular layers of the epidermis with family member KRT10 and mutations in these genes have been associated with bullous congenital ichthyosiform erythroderma. The type II cytokeratins are clustered in a region of chromosome 12q12-q13. [provided by RefSeq, Jul 2008] (NCBI Entrez Gene Database, 3848)

Link: http://www.ncbi.nlm.nih.gov/gene/3848
Set type: interacting protein
Association: protein-protein associations from low-throughput or high-throughput protein-protein interaction data
Measurement: association by data aggregation

Genes (1712):
RO60, SF3B1, KRT24, RCC2, RBM12B, S100A11, SNRPA, H1-1, SSBP1, SNAP29, ALDOA, ADRB2, SYK, VSIG8, COL8A1, ATP1A1, ANKFY1, TPM3, CDSN, TCF7L2, L3MBTL3, EIF2AK2, TRAPPC3, CDC5L, SMCHD1,
FYCO1, CDK3, ANKHD1, SLIRP, PFN2, PFDN2, LTV1, SRSF10, PKP2, F7, HMGB1, SERPINB12, SUB1, NUP88, KRT6B, PSMB4, PSMD11, PSMA6, WDR48, RPL28, SNRNP27, CDCA4, DCD, PURA, XRCC6,
SRRM2, NUDT21, BAZ1B, HNRNPA2B1, PHB2, RPS27L, GOLGB1, KHDRBS1, SUPT16H, STT3A, CAT, CTR9, PRKAG1, SNRPD3, PRPF6, LANCL1, SNAP23, ERLIN1, RPL7L1, GANAB, RTKN2, IMPDH2, HSPA1B, IQGAP2, VDAC2,
STRBP, PSMB1, CANX, GP1BB, MRPS22, APRT, TXN, SHMT1, RBM25, BCAR3, LDHB, SLA2, UNC80, COPB2, AIMP2, LSM12, KRT77, SEC22B, PLOD3, COA6, DSG1, RPL34, F8, TECR, APOB,
TUBB1, DNAJC13, HSPG2, PSMD2, EPB41, HNRNPAB, HSPA4, IGF2BP1, PPIE, PI3, NCOA3, YWHAZ, DYNC1I2, AP1M1, R3HCC1, PIPOX, DHX57, MELK, TAF15, NDUFV2, PPIH, ZC3HAV1L, DNAJA3, PRNP, BCLAF1,
DKC1, CAVIN1, HIP1, RPS18, PRDX4, RPS3, PKN2, GPRC5A, CBS, CTNNB1, EXOSC1, TUBA1B, WDR77, DNAJA2, LMNA, CST3, TRIM29, ACTL6A, H1-2, RPS10, IDS, NSMAF, EIF4G1, LGALS3BP, HK2,
DGAT2L7P, ANXA4, PDZRN4, ZNF638, SNRPD1, FGA, SRSF11, LAT, UBL5, MYL12B, LYZ, TENM3, MIA2, DHX15, HSP90B1, CIZ1, RPL37A, GALE, FBL, PCBP1, PSMC6, SART3, PRKCE, ACSM3, RTRAF,
PLEC, RRBP1, SLC25A5, PKN1, IGKC, GABBR1, HSPD1, NKRF, ETF1, SEC31A, SPR, SF3A3, CKAP4, FLOT2, SRSF6, SERPINB2, RNH1, ERLIN2, CACNA2D2, CORO1B, TRIM23, UBR4, RYR2, SQSTM1, DDX39A,
TIA1, DOK7, RAB13, GTF2I, ALDH1B1, G6PD, SMC4, GSK3A, IGHA1, TUBB, NOP58, RAP1B, PGAM2, SLK, CABLES1, EPDR1, NEK1, YWHAG, MAP1LC3A, RPS24, EXOSC2, TUBA1A, PRPF40A, CUL4B, LASP1,
STAU1, LTBP4, GAPDH, WDR62, LCP1, TFG, NME2, PIK3R2, COPA, PNMA1, LORICRIN, RAB5C, PRDX3, ATAD3A, LARS1, LAMB2, C1QA, CARM1, ACADM, S100A16, H2BC7, AFDN, KYAT3, CSNK1A1L, EXOSC3,
MIF, HSPA7, GPC6, APOA1, PAN2, VAPA, CSNK1A1, RPSA, MCM2, HNRNPU, RBBP6, PSMA2, RECQL4, RPL18, ACO2, PPP3CB, ACOT8, HDGF, PSMD9, PRDX1, SAA4, DMD, GPD2, TP53BP1, SRPK1,
MRPS27, THRAP3, TPI1, MRPS11, CYP4Z2P, RPL29, LGR4, MRPS6, ACTB, KRT7, SMAP2, CAV1, LETM2, RBM3, G3BP1, ACTA2, DCC, PLG, NBR1, SMARCB1, PCDH1, FAM91A1, EEF1B2, CACNA1I, CHMP4C,
NUFIP2, TLN2, CALML5, VDAC1, TRAPPC11, ZC3H4, RPA1, KRT8, DHCR7, PCMT1, GLO1, LUC7L2, HADHA, NAPA, CAPZA1, TPR, FHL2, HAT1, DAZAP1, CFH, FAU, RPS7, TUBB4A, SEC24C, PPID,
KANK2, SH3BP5, THOC2, ASNS, COXFA4, LIN7A, SLC16A1, KRT17, AHCTF1, RAB15, MRPS28, ZC3HAV1, PSMB5, DDX18, CAND1, AP2M1, KIAA0232, SPTAN1, ZNF232, RPL5, C4A, YTHDC2, KEAP1, HUWE1, PKM,
ALDOC, RPS4X, HBG1, RPL13, PSMD12, ENOX2, CTSA, ACACA, IVL, TTLL12, ITIH1, ANP32B, EGFR, HDAC6, ZNF326, TUFM, ARHGEF1, HNRNPF, TUBB4B, SRSF2, DIMT1, RFX7, QKI, DDX17, PRKAG2,
FANCA, PRP4K, WDR5, RPS16, SKA3, ATG7, PRPH, PLOD1, XRCC5, QTRT2, UBB, MAP1A, PSMC1, DAB2, HSPB1, SMARCC2, DNAJA1, LYPLA2, CELF2, PARD3, FYTTD1, PSMC4, CRNKL1, ABCA6, HNRNPDL,
RPL10A, TTR, RPL30, TMPO, SNRNP40, MYO1B, GAK, EPS15, QARS, RPF2, SRP9, SMARCA1, HDAC1, SLC1A5, GARIN5B, TSC22D1, PPIA, MARK3, EEF2, PPP2R1B, ACTR3, TTN, AGO2, PRKCI, CCT2,
NIPSNAP2, IMMT, PRKCSH, RPS26, ATG3, PRKAA2, RPL19, CPSF1, PSMA3, CAPRIN1, RBM15, GTPBP2, LSM2, ICAM4, MAPK11, EMG1, DYNLL1, GCN1, TFRC, CLCA2, SERPING1, MAP7, AKAP8, GLA, OR2T6,
NUP98, RPLP1, SGPL1, NEO1, RAB33B, FLNA, APOBEC3B, TIAM1, NDUFS3, RACK1, LRRC47, AGO1, SERPINB13, KRT16, HTATSF1, UTRN, STOM, SUGP2, TARS1, FAM120A, G3BP2, HNRNPM, ZNF292, MTHFD1L, CNOT1,
EIF3C, PFKL, CRB1, SFMBT1, UNC79, FLG, DSC2, SCD, PSMC3, PFKP, IGF2BP2, PPL, APOBEC3C, AIMP1, POFUT2, RANBP3, POLR1A, EXOSC10, RAB3GAP2, SMPD4, RBSN, ATP5F1B, PRSS3, KRT35, RAB10,
ARFGEF2, FANCC, HCFC1, TTPAL, RPL10, PI4KA, SNRPA1, EEF1A2, MDH2, CTNND1, RPS17, AHSG, PRKAA1, MAP1B, AGFG1, POU5F1, KCNMA1, PMVK, YWHAE, MRPL43, TCP1, XPO1, FLII, DICER1, CAMK2G,
NME1, RPS25, SKA2, DNAAF4, LRRC15, LRBA, TBKBP1, U2AF2, PSMA4, IGHM, CRK, RPL15, YES1, SLC25A1, NCOA5, CCT8, GYG1, HBB, STAT3, ARF1, FBXO22, GTPBP3, GRAP2, VAMP8, DOCK7,
ZC3H14, TBC1D2B, NUP205, STON2, HSPA6, YBX1, KLK3, TBK1, KRT6C, EIF4A3, RBM39, SEC23B, DHX30, PSMD13, SARS1, OAT, SLC9A8, DOK1, NDUFS1, MRPL13, IQCB1, MYO1C, PDE4B, IGF2BP3, ARMC2,
ATP1A2, RAE1, RAC1, IPO5, MAP4, IGDCC4, GRSF1, DSP, BCL2L2-PABPN1, KRT18, GMPS, CLIC4, TNXB, PRPS2, PRKDC, MACF1, ABCE1, CRKL, KNG1, XPNPEP3, RPL12, OGT, WBP2, SNRNP70, NCAPG,
AKR1C1, TUBB6, STK4, NUDT16L1, PRSS3P2, RHOT2, NAA15, GEMIN4, PCED1B, CLNS1A, PTBP1, IDI1, EWSR1, PSD4, SPEF2, RARS1, SEC61A1, CEBPZ, SRRM1, TMEM33, ATP5MG, PDCD6, PDPK1, NDUFA9, DDB1,
HSPA5, TRA2A, AHSA1, NEDD8, DYNC1LI2, EIF3K, GABARAPL1, RFC4, TJP1, RPA2, KRT5, SCRIB, LIMA1, ATP2A2, HSDL2, PPP1CB, MOCOS, EBNA1BP2, APOA2, F12, PEBP1, KRT14, CLTC, VCL, ACTBL2,
KBTBD6, KRT19, PAFAH1B3, PRDX2, PIP, DYNC1H1, FLNC, TNIK, HNRNPH3, CFL1, RFC2, ATG4B, RANGAP1, DDOST, HSPA4L, YWHAB, PDIA6, PC, CUL4A, YBX3, ANP32A, ITGA5, GSTO1, DNMT1, KRT73,
CFD, C3, AGL, HBA2, AZGP1, ITGAV, KRT10, TUBA4A, HLA-B, NAT10, RRP1B, STAT5B, ACADS, CFB, DDX3X, RPL38, CACYBP, KLHL12, OR5H6, ACACB, RPL11, TMED10, AP2A2, RBM34, CCDC9,
EIF6, CHKB, ADRA1B, ATP6V1B2, KRT80, EPPK1, KRT82, CSE1L, TMED2, PRMT1, TSR2, ESR1, H2BC11, EPHB4, PCNA, QPCT, MDM2, RTCB, RPLP2, VCAM1, PABPC1, PAICS, HSD17B4, PAIP2, DDX41,
PTK2, RPL27A, YBEY, KRT6A, NPM1, RBM12, NOM1, RPS11, RPL35A, HP1BP3, PSMA7, MRPS14, DSG4, FN1, UBE2N, SERPIND1, FARSB, YTHDC1, GOLGA2, DNAJC10, LGMN, IARS1, LYAR, CDH12, MSN,
AK2, PABPC4, RPL14, MARK1, MAGOH, SPAST, EEF1A1, DOCK8, MYL4, ATXN2L, RPL32, CCNA2, TXNDC2, RFC5, H2BC13, BCKDHA, HNRNPA1, PPP2CA, NXF1, PPP2CB, AHNAK, ANXA7, OBSL1, HADHB, PDCD6IP,
SKA1, CPSF6, DYNC1LI1, TMEM160, KRT9, CUL3, GGH, NUP214, RPS3A, RPL36, WDR11, SLC2A1, PHC3, RPS6KA3, ITSN2, TNPO1, RESF1, PRKCZ, RPL22, RPN1, NIP7, PDHA1, H2AC7, MAP1LC3B, NUDT1,
U2SURP, ARF6, RPS6, ZBED4, PGK1, MTHFD1, PDXK, RALY, RPL35, CCT5, DNTT, SNU13, ACTG2, RPS15, ZC3H13, RUVBL1, TTC9C, RNMT, SCAF1, DENND3, ALPI, PRDX6, APOE, CLTB, MAP7D1,
FMR1, PRPF19, COPB1, ALB, EEA1, SRSF5, SERPINH1, MOV10, IMPA1, SLC16A3, AARS1, TIMM50, IPO4, CSNK2A2, FOXK2, PTK2B, DHX33, NOTCH3, PRSS1, YTHDF2, LARP1, DNAJC7, HBZ, MATR3, ARL2,
DDX20, RPS29, ATXN10, HACD3, SPATA31A7, PEG3, NONO, NLRC4, PWP1, EXOSC4, RPS21, CIRBP, SCN5A, MSH2, TCERG1, CSTA, MSI2, NDUFA2, NDUFA5, CCT6A, DST, NAP1L4, RPL23, PKP1, NSUN2,
SF3A1, ANK2, SRSF4, TBC1D15, PRKCA, ZNF207, TSR1, VIM, SNRPB2, SSRP1, ACOT13, S100A9, MMP2, USP15, STK3, GUCY2F, BZW2, MCCC2, MAGOHB, ZCCHC8, PSME3, COPS5, SNRPG, ATG4A, IRS4,
DCUN1D1, PPT1, VCP, STXBP3, HSPE1, MLEC, SLC3A2, MRE11, TRIM45, C8orf33, SYNCRIP, H1-10, KPNA2, CLINT1, HSPA1L, EFNB1, LMNB1, MCCC1, FEN1, STIP1, GM2A, H1-5, RCN2, SACK1H, PCLO,
BAG2, INTS5, TNRC6B, AURKB, SLC25A4, ACTG1, PSMB3, PGAM5, SIK2, SRI, SIK3, SERPINB3, ACTN4, ACP3, GPI, DSC1, CLIC1, ZYX, CAD, H2BC12L, PRPF38B, CAPZA2, MTREX, DDX47, PSMG2,
SLC25A10, FASN, PDCD5, SRSF8, SEC61B, CWC22, SNRPD2, CDC42, TRIM41, RPS13, MDN1, INTS3, RB1, HNRNPR, UBA5, SIPA1, RRS1, GPC4, EPN1, AP2A1, UTP18, RANBP2, NAP1L1, RPL8, TRRAP,
EIF5B, CLU, ALDH3A2, PRKAB1, NECAP2, MACROD1, CTSD, WRN, EIF3H, KRT2, AGO3, KCNH2, CLIC2, SAMHD1, FTO, CORO1C, PSMC2, PHF5A, KDM1A, KTN1, SP1, PIM1, CLTCL1, YAE1, BCAS2,
GLUD1, GNB1L, COMT, TIAL1, MYLK3, CKB, SPTBN1, EPHA2, AFG3L2, SAR1B, CAMKK2, AGRN, H4C6, MCAM, MAT2A, UPF1, KRT3, AIFM1, EIF5A, KRT75, RDX, CALR, PTGES3, P4HB, SUPT5H,
CCT3, EPS15L1, ECH1, DGKG, MRPL12, SAP18, CKAP2, PALB2, RPS6KA6, EEF1E1, GRPEL1, CROT, GFAP, H2AZ2, RASSF1, HP, CUL2, DDX1, PYCR2, LLGL1, CHLSN, ENO1, CNBP, MARK2, HNRNPD,
RASSF5, NAA38, IPO7, SERBP1, RBMXL2, PRKAB2, MVP, HEATR1, KAT2A, NOLC1, HSD17B10, RAP2B, LONP1, GPAM, SRSF7, SRP14, TUBA3C, TNS3, CBL, HNRNPH2, MYO6, GOLGA7, PCCA, GNB1, NAPG,
VPS35, PRKAR2A, SMC2, H1-4, PDIA3, HNRNPUL1, RPS19, GNL3, TGM2, MCM6, PFN1, VASP, BMP2K, GMDS, ZW10, RPS6KA4, BROX, VTN, UBA52, RPS27, ABCF1, COPE, SRRT, PMM1, CAPZB,
JARID2, PAFAH1B2, QDPR, NIPSNAP1, PSMA5, PDIA4, GMPPA, CALB2, SRM, TAGLN2, TNK1, ADGRF5, XPOT, ENO2, TRAP1, GJC2, APC2, APOA4, LDB3, RPL17, PDAP1, RBM15B, PRMT5, HLTF, HCFC2,
CKAP5, RAN, EDC4, CPAP, SF1, SEC24A, HSPA8, TMC1, APC, SON, RSL1D1, PACS1, RPS15A, RPS12, EPRS1, DDX24, IGHG1, ANXA2, POLG, MTPN, SERPINB4, PICALM, PARP1, EIF3I, AAMP,
H2BC21, SMARCC1, GALK1, CCT4, MPP2, NUAK1, INPPL1, HNRNPA3, E2F3, SGO2, CLASP1, AQR, TKT, KRT71, MARS1, MRTO4, EIF3A, DHX8, PPP1CC, EFTUD2, NACA, RFC1, SRSF9, PTPN5, CCT7,
INTS6, TGM3, AP2B1, RPS8, SLC25A6, SERTAD3, SETDB2, SACK1C, ARPC4, WDR45B, CAMK2D, CLIC5, NLRP1, TNK2, CPT1A, FAM169A, RAB7A, RPS20, CDCP1, IGHG2, ILK, RUNX1, PGAP1, RBBP7, LBR,
PRPF8, DERL1, SSB, PEF1, NIF3L1, MYBBP1A, NARS1, PCM1, SCAP, TOP1, ITGA3, GRB2, RPS14, CDC45, TRIM21, PUF60, AMPD3, BYSL, STK33, MYH9, PTPN11, HSP90AA2P, CNMD, ATG16L1, EIF3G,
GABARAP, RAB11B, BEND5, TOP2A, H1-0, RPL7, PSPC1, F2, LGALS1, RPS6KA1, HPX, SEC24B, GEMIN5, RAD50, ZNF148, CBR3, EZR, SND1, PPP1CA, SMPDL3A, EIF4A1, SNRPC, ROBO3, IGF2R, YLPM1,
ALYREF, KRT27, CAP1, HYOU1, GSTK1, PEX19, VPS28, PNP, SEC23A, WDFY3, RCC1, PCCB, CTPS1, CUL1, CSNK2B, NFKB1, CSTB, PF4V1, SURF4, KARS1, ALDH18A1, AURKA, PCBD1, GLRX3, GSK3B,
ILF2, JUP, DLD, ASAH1, RPL27, EIF5, BCAR1, RBM14, RPL31, ATP5PO, GARS1, FDFT1, ITGB5, RNPS1, SF3B2, AMPD1, GYS1, PRKACA, PYM1, SORBS3, UBE2M, DBN1, SNRPE, ACLY, GDF10,
TRA2B, PRRC2C, LARP4B, FSCN1, ATP5F1A, RBM8A, PYGL, LYPLA1, ECPAS, SACS, NPHS1, POF1B, BAG4, NCBP1, ATP6V1G2, HPRT1, TGM1, ITGB1, SEPTIN7, RPS28, ST13, RANBP1, NQO2, RAB11FIP5, PHGDH,
APOC2, CDC40, OR3A2, RAB39A, RPL10L, HMGA1, NPLOC4, MCM4, GSN, PRPF4, SRPX, UCHL5, DHX36, VPS26A, NUP210, EIF3B, BBC3, MAPK1, SFN, DNAJB1, YARS1, CDK1, ELN, BRIX1, TLN1,
S100A8, CYP2C8, RUVBL2, KLB, DLAT, CWC15, NUMA1, TUT4, PSMB6, RAB35, AP4E1, TEFM, EXOC6, ANAPC1, YWHAQ, ACAT1, PDCD10, STBD1, RPL7A, SDHB, SRSF1, CALM1, TTBK2, CDH1, HERC2,
SRSF12, TGM4, SLC6A9, TBC1D19, SNRPF, POLR1C, RPL13A, USP39, TRIM28, GAR1, PIGK, MSH6, RPS23, PXN, FER, EMD, C1QBP, GNAI3, TMED9, DPF2, PAPPA, SHOC2, PHB1, SMC1A, ITGA2,
SNW1, CHMP2A, APOC1, RLF, SUN2, FNIP1, HSP90AA1, ARPC3, PSMD4, IQSEC1, PLRG1, FOXK1, ESYT2, TSLIG3A, EEF1G, MYL6, SLC48A1, HNRNPUL2, CPSF7, CYCS, APOC3, HNRNPC, CCAR1, PPBP, PSMD3,
RANBP6, FLG2, AHCY, DDX5, HEBP1, ANXA1, NHP2, SSR4, KRT32, S100A7, AAK1, MAP3K11, CTSH, ALDH9A1, DLST, COASY, RPL4, SAFB, POLR2A, NUP93, MAPRE1, ANXA6, CAMK1D, MYCBP2, ULK3,
OR8D2, CCNT1, NOC2L, PRPF39, RPL21, RBM7, THOC6, RBMX, PPP2R1A, EVPL, AGA, RBM22, GART, CNN3, RPL24, HNRNPK, MCM5, GTF3C3, FLNB, H2AC1, IGLC1, EXOSC9, DHX16, RBM4B, PA2G4,
HSP90AB2P, GABARAPL2, AZI2, SF3B3, BCAP31, ZNF510, GSTP1, NUP155, YWHAH, UBE2L3, IGLL1, DDR1, PRKCB, RAB1A, MPP1, EIF3F, ARG1, PDLIM5, PRKCD, CBLB, SET, SLC27A4, PLA2G4F, RPLP0, XRN2,
KRT78, SERTAD4, EIF2B3, ATP5F1C, MRPS34, KRT76, CASC3, PSMD1, KRT15, SF3B4, LRRC59, RPL26, KHSRP, JUN, RPL23A, SEPTIN9, KRT13, KRT85, FLCN, CDK4, DAP3, RPL26L1, CUL9, SLC25A13, DDX6,
DDX21, TUBB2A, GDI2, NUCLEOLIN, CP, BAG6, ZC3H11A, ACIN1, RPL18A, GTPBP4, CPNE1, SDHA, KRT81, PPP4C, PPA1, ITGA4, CUL5, RPL3, DARS1, TANK, CNN2, HRNR, STK10, CHD4, UBC,
HSP90AB1, PABPN1, TUBA1C, MCM3, ESD, NEDD4, RPL6, MAPK8, HSPA9, NUDC, STRAP, APOL1, CSNK2A1, EED, MAPK14, EEF1D, ACTR2, RPS9, MRPS23, SEPTIN11, TFAM, CEP44, KIDINS220, ALDH2, KRT33B,
ACTN1, NT5E, PCBP2, POLR2E, SMARCA4, BLVRB, ITGB4, HNRNPA0, PLS3, ZNF300, ERBB2, SEPTIN2, SLC25A3, RRP1, ARAP1, NOP56, MAP1S, NEK9, ERH, CTNNA1, RPS5, XAB2, KRT31, AOAH, ATM,
ESYT1, ERVK-10, SETX, NUP188, IKBKE, CHTOP, AGPAT5, BUB3, BOLA2, RPTN, EIF5A2, UBASH3B, SHC1, PRH2, FASTKD4, FERMT3, NCOA7, MYB, PES1, MET, ACOX1, ARF5, PELP1, DIAPH1, DHX9,
FGFR1, MARK4, TF, C1QC, GRWD1, EIF3D, HELLS, RBMXL1, PSMG1, EIF3L, FKBP4, STX4, FTSJ3, COPS6, PSMC5, SNRNP200, HSPH1, MBL2, IGKV1-5, ACADVL, IQGAP1, PLAG1, NOC3L, KRT4, SFPQ,
SAR1A, ABCD3, SNRPB, RPN2, NOP2, CAMTA1, SRSF3, WDR36, PNN, EIF4H, AP2S1, H2AC4, MTAP, RHOT1, HNRNPL, DDX27, IRGQ, C18orf32, TEX10, HMGB2, PSMB2, RAP1A, PDHB, LGALS7B, FLOT1,
EIF2S3, HNRNPH1, CBX3, HNRNPCL1, EIF3E, RSU1, RBM28, U2AF1, PNMA2, DUT, TUBB3, ELAVL1, TK1, TYMS, TARDBP, CALCOCO2, ARCN1, H3-4, RPS2, LDHA, ILF3, RBBP4, DDX42, MKI67, FUS,
SAFB2, MYH10, KPNB1, LRPPRC, PPP2R2B, DDX39B, RCBTB1, TALDO1, OLA1, UBE2NL, POLR2C, MYO18A
